Organism: Escherichia coli K-12
Source: Gene Ontology annotations
Aspect: molecular function
Evidence codes: IBA biological aspect of ancestor; IDA direct assay; IEA electronic annotation

Genes annotated directly (1):
- dcm (DNA-cytosine methyltransferase): enables, IDA PMID:3011742; IEA; IBA

GO term: DNA (cytosine-5-)-methyltransferase activity
Catalysis of the reaction: a 2'-deoxycytidine in DNA + S-adenosyl-L-methionine = a 5-methyl-2'-deoxycytidine in DNA + H+ + S-adenosyl-L-homocysteine.
Identifier: GO:0003886
Parent terms: is a S-adenosylmethionine-dependent methyltransferase activity; is a DNA-methyltransferase activity
